Organism: Homo sapiens
Source: miEAA, NPInter mature

microRNAs (60):
hsa-miR-454-3p, hsa-miR-18a-3p, hsa-miR-493-5p, hsa-miR-106a-3p, hsa-miR-302e, hsa-miR-497-3p, hsa-miR-409-5p, hsa-miR-424-5p, hsa-miR-18b-5p, hsa-miR-519d-3p, hsa-miR-20b-3p, hsa-miR-130b-3p, hsa-miR-330-3p, hsa-miR-30b-3p, hsa-miR-150-3p, hsa-miR-301a-3p, hsa-miR-4295, hsa-miR-520b-3p, hsa-miR-1271-3p, hsa-miR-195-3p, hsa-miR-520e-3p, hsa-miR-655-3p, hsa-miR-103a-2-5p, hsa-miR-106b-3p, hsa-miR-301b-3p,
hsa-miR-520a-5p, hsa-miR-613, hsa-miR-30e-3p, hsa-miR-125a-3p, hsa-miR-551b-5p, hsa-miR-765, hsa-miR-501-3p, hsa-miR-502-5p, hsa-miR-520c-3p, hsa-miR-132-3p, hsa-miR-30d-3p, hsa-miR-4735-5p, hsa-miR-369-3p, hsa-miR-15b-5p, hsa-miR-551a, hsa-miR-221-3p, hsa-miR-302b-3p, hsa-miR-515-3p, hsa-miR-212-5p, hsa-miR-326, hsa-miR-3666, hsa-miR-93-3p, hsa-miR-302d-3p, hsa-miR-372-3p, hsa-miR-373-3p,
hsa-miR-526b-3p, hsa-miR-135a-3p, hsa-miR-520d-5p, hsa-miR-130a-3p, hsa-miR-302a-3p, hsa-miR-16-1-3p, hsa-miR-665, hsa-miR-374c-5p, hsa-miR-144-3p, hsa-miR-22-3p

microRNA set: NDEL1
